Gene list: Clouston syndrome
Species: Homo sapiens
Database: Enrichr library Jensen DISEASES
Set type: genes associated with a disease
Resource: http://diseases.jensenlab.org/

Genes (9):
TUBA3D, HR, EDAR, GJB3, GJB4, GJB6, GJA1, GJB2, TUBA3C
